Organism: Homo sapiens
Source: Rat Genome Database disease ontology annotations
Evidence codes: IAGP association of genotype and phenotype

Genes annotated directly (2):
- FIP1L1 (factor interacting with PAPOLA and CPSF1): IAGP PMID:22806436
- PDGFRA (platelet derived growth factor receptor alpha): IAGP PMID:22806436

Disease: Pdgfra-Associated Chronic Eosinophilic Leukemia
Identifier: DOID:9001997
Synonyms: PDGFRA-associated myeloproliferative neoplasm
Parent terms: is a chronic eosinophilic leukemia; is a hypereosinophilic syndrome
